Organism: Homo sapiens
Source: Alliance of Genome Resources disease annotations
Evidence codes: IAGP association of genotype and phenotype; IEP expression pattern; IMP mutant phenotype

Associated genes (17):
- ABO (ABO, alpha 1-3-N-acetylgalactosaminyltransferase and alpha 1-3-galactosyltransferase): implicated, IAGP PMID:7795450
- RAC1 (Rac family small GTPase 1): marker, IEP PMID:21853342
- TERT (telomerase reverse transcriptase): implicated, IAGP PMID:29450669
- ACTR3 (actin related protein 3): marker, IEP PMID:23320827
- PTCH1 (patched 1): marker, IEP PMID:22407314
- BIRC3 (baculoviral IAP repeat containing 3): marker, IEP PMID:28295868
- ANTXR1 (ANTXR cell adhesion molecule 1): marker, IEP PMID:21545221
- TYMP (thymidine phosphorylase): marker, IEP PMID:18946757
- CFL1 (cofilin 1): marker, IEP PMID:23320827
- MTUS1 (microtubule associated scaffold protein 1): marker, IEP PMID:31882471
- GPX3 (glutathione peroxidase 3): marker, IEP PMID:24167362
- IL10 (interleukin 10): implicated, IAGP PMID:19065724
- UBR5 (ubiquitin protein ligase E3 component n-recognin 5): implicated, IMP PMID:30775814
- MIR155 (microRNA 155): marker, IEP PMID:26885061
- TGFA (transforming growth factor alpha): marker, IEP PMID:9542514
- CLPTM1L (CLPTM1 like): implicated, IAGP PMID:29450669
- TJP1 (tight junction protein 1): marker, IEP PMID:19184677

Further genes annotated to more specific terms (4):
ACE, CDK1, DDR2, IFITM1

Disease: gallbladder carcinoma
A gallbladder cancer that has material basis in abnormally proliferating cells derives from epithelial cells.
Identifier: DOID:4948
Synonyms: cancer of the gallbladder; carcinoma of gallbladder
Parent terms: is a carcinoma; is a gallbladder cancer
Child terms with annotated genes: gallbladder adenocarcinoma (4); adenosquamous gallbladder carcinoma (2)
